microRNA set: RPN2
Species: Homo sapiens
Database: miEAA, miRTarBase mature

microRNAs (21):
hsa-let-7e-5p, hsa-miR-1-5p, hsa-miR-1257, hsa-miR-2116-5p, hsa-miR-219a-2-3p, hsa-miR-219b-3p, hsa-miR-22-5p, hsa-miR-23b-3p, hsa-miR-30a-5p, hsa-miR-30d-5p, hsa-miR-375-3p, hsa-miR-4273, hsa-miR-4318, hsa-miR-4677-5p, hsa-miR-4693-5p, hsa-miR-484, hsa-miR-526b-5p, hsa-miR-615-3p, hsa-miR-6739-3p, hsa-miR-7156-5p, hsa-miR-892a
